Organism: Homo sapiens
Source: miEAA, NPInter precursor

microRNAs (3):
- hsa-mir-6807
- hsa-mir-206
- hsa-mir-24-1

microRNA set: CTD-2015H6.3
